Organism: Macaca mulatta
Source: Gene Ontology annotations
Aspect: biological process
Evidence codes: IBA biological aspect of ancestor; IEA electronic annotation

Genes annotated directly (1):
- INPP5D (inositol polyphosphate-5-phosphatase D): involved in, IBA

Genes annotated directly: involved in, IEA (8):
- MMP14 (matrix metallopeptidase 14)
- SPI1 (Spi-1 proto-oncogene)
- NCKAP1L (NCK associated protein 1 like)
- TAPBPL (TAP binding protein like)
- XBP1 (X-box binding protein 1)
- PCID2 (PCI domain containing 2)
- SYK (spleen associated tyrosine kinase)
- ATP11C (ATPase phospholipid transporting 11C)

Further genes annotated to more specific terms (1):
DDRGK1

GO term: positive regulation of B cell differentiation
Any process that activates or increases the frequency, rate or extent of B cell differentiation.
Identifier: GO:0045579
Synonyms: positive regulation of B lymphocyte differentiation; positive regulation of B-cell differentiation; positive regulation of B-lymphocyte differentiation; up regulation of B cell differentiation; up-regulation of B cell differentiation; upregulation of B cell differentiation
Parent terms: is a regulation of B cell differentiation; is a positive regulation of lymphocyte differentiation; is a positive regulation of B cell activation
Regulates: positively regulates B cell differentiation
Child terms with annotated genes: positive regulation of plasma cell differentiation (2)
